Organism: Homo sapiens
Source: Enrichr library GTEx Tissues V8 2023
Set type: genes expressed above or below average in a tissue or tissue sample
Resource: https://gtexportal.org/home/

Up-regulated or higher (100):
- ADM2 (adrenomedullin 2)
- ATP13A4 (ATPase 13A4)
- BMF (Bcl2 modifying factor)
- BMP8A (bone morphogenetic protein 8a)
- C16orf89 (chromosome 16 open reading frame 89)
- COL23A1 (collagen type XXIII alpha 1 chain)
- CROT (carnitine O-octanoyltransferase)
- CRYGN (crystallin gamma N)
- CYTH2 (cytohesin 2)
- DGKI (diacylglycerol kinase iota)
- DIO1 (iodothyronine deiodinase 1)
- DRC11 (dynein regulatory complex subunit 11)
- DUOX2 (dual oxidase 2)
- EBF4 (EBF transcription factor 4)
- EPOR (erythropoietin receptor)
- EXOC3L2 (exocyst complex component 3 like 2)
- FGFRL1 (fibroblast growth factor receptor like 1)
- FLT4 (fms related receptor tyrosine kinase 4)
- FOXE1 (forkhead box E1)
- FREM2 (FRAS1 related extracellular matrix 2)
- FRMPD3 (FERM and PDZ domain containing 3)
- FSCN2 (fascin actin-bundling protein 2, retinal)
- GFRA2 (GDNF family receptor alpha 2)
- GRK1 (G protein-coupled receptor kinase 1)
- HHEX (hematopoietically expressed homeobox)
- HHIPL2 (HHIP like 2)
- HIRA (histone cell cycle regulator)
- HOOK3 (hook microtubule tethering protein 3)
- IL15 (interleukin 15)
- INPP5J (inositol polyphosphate-5-phosphatase J)
- ISM1 (isthmin 1)
- IVD (isovaleryl-CoA dehydrogenase)
- IYD (iodotyrosine deiodinase)
- KCNJ16 (potassium inwardly rectifying channel subfamily J member 16)
- KLHL14 (kelch like family member 14)
- KNSTRN (kinetochore localized astrin (SPAG5) binding protein)
- LCN12 (lipocalin 12)
- LIPG (lipase G, endothelial type)
- LPCAT2 (lysophosphatidylcholine acyltransferase 2)
- LRP8 (LDL receptor related protein 8)
- LRRC75B (leucine rich repeat containing 75B)
- MBD6 (methyl-CpG binding domain protein 6)
- MGAT4C (MGAT4 family member C)
- MNMIP1 (manchette microtubule inner protein 1)
- MROH1 (maestro heat like repeat family member 1)
- MSANTD2 (Myb/SANT DNA binding domain containing 2)
- MUC15 (mucin 15, cell surface associated)
- NKX2-1 (NK2 homeobox 1)
- NPNT (nephronectin)
- OR11L1 (olfactory receptor family 11 subfamily L member 1)
- OR2A1 (olfactory receptor family 2 subfamily A member 1)
- OR2T8 (olfactory receptor family 2 subfamily T member 8)
- PAX8 (paired box 8)
- PBX4 (PBX homeobox 4)
- PDE8B (phosphodiesterase 8B)
- PKHD1L1 (PKHD1 like 1)
- PLA2G6 (phospholipase A2 group VI)
- PLEKHG4B (pleckstrin homology and RhoGEF domain containing G4B)
- PLEKHH1 (pleckstrin homology, MyTH4 and FERM domain containing H1)
- PLVAP (plasmalemma vesicle associated protein)
- PPP1R13B (protein phosphatase 1 regulatory subunit 13B)
- PRKX (protein kinase cAMP-dependent X-linked catalytic subunit)
- PRR20E (proline rich 20E)
- PRTG (protogenin)
- RASSF4 (Ras association domain family member 4)
- RCBTB1 (RCC1 and BTB domain containing protein 1)
- RGL3 (ral guanine nucleotide dissociation stimulator like 3)
- S100A5 (S100 calcium binding protein A5)
- SALL1 (spalt like transcription factor 1)
- SALL4 (spalt like transcription factor 4)
- SCUBE3 (signal peptide, CUB domain and EGF like domain containing 3)
- SCX (scleraxis bHLH transcription factor)
- SEMA3D (semaphorin 3D)
- SHISA2 (shisa family member 2)
- SLC12A8 (solute carrier family 12 member 8)
- SLC16A11 (solute carrier family 16 member 11)
- SLC25A29 (solute carrier family 25 member 29)
- SLC25A45 (solute carrier family 25 member 45)
- SLC26A4 (solute carrier family 26 member 4)
- SLC26A7 (solute carrier family 26 member 7)
- SLC4A11 (solute carrier family 4 member 11)
- SLC4A5 (solute carrier family 4 member 5)
- SLC5A5 (solute carrier family 5 member 5)
- SLC5A8 (solute carrier family 5 member 8)
- SNX1 (sorting nexin 1)
- SNX22 (sorting nexin 22)
- SORD (sorbitol dehydrogenase)
- TECTB (tectorin beta)
- TG (thyroglobulin)
- TMEM50B (transmembrane protein 50B)
- TPMT (thiopurine S-methyltransferase)
- TPO (thyroid peroxidase)
- TRIB1 (tribbles pseudokinase 1)
- TSHR (thyroid stimulating hormone receptor)
- WDR72 (WD repeat domain 72)
- ZBED2 (zinc finger BED-type containing 2)
- ZNF114 (zinc finger protein 114)
- ZNF486 (zinc finger protein 486)
- ZNF737 (zinc finger protein 737)
- ZNF804B (zinc finger protein 804B)

Set: Thyroid Female 20-29
